Organism: Macaca mulatta
Source: Gene Ontology annotations
Aspect: biological process
Evidence codes: IBA biological aspect of ancestor; IEA electronic annotation; ISS sequence or structural similarity

Genes annotated directly (1):
- GPER1 (G protein-coupled estrogen receptor 1): involved in, ISS

Genes annotated directly: involved in, IBA; IEA (4):
BCL10, BID, G0S2, TNFSF10

Genes annotated directly: involved in, IEA (17):
- AGT (angiotensinogen)
- AGTR2 (angiotensin II receptor type 2)
- CYLD (CYLD lysine 63 deubiquitinase)
- DEDD2 (death effector domain containing 2)
- FADD (Fas associated via death domain)
- ITM2C (integral membrane protein 2C)
- LTBR (lymphotoxin beta receptor)
- PAK2 (p21 (RAC1) activated kinase 2)
- PML (PML nuclear body scaffold)
- PYCARD (PYD and CARD domain containing)
- RIPK1 (receptor interacting serine/threonine kinase 1)
- SFRP1 (secreted frizzled related protein 1)
- TLR4 (toll like receptor 4)
- TLR6 (toll like receptor 6)
- TNFSF12 (TNF superfamily member 12)
- TRAF2 (TNF receptor associated factor 2)
- WWOX (WW domain containing oxidoreductase)

Genes annotated directly: involved in, IBA (10):
- BCL2L14 (BCL2 like 14)
- CD40LG (CD40 ligand)
- FASLG (Fas ligand)
- LTA (lymphotoxin alpha)
- LTB (lymphotoxin beta)
- TNF (tumor necrosis factor)
- TNFRSF12A (TNF receptor superfamily member 12A)
- TNFSF11 (TNF superfamily member 11)
- TNFSF14 (TNF superfamily member 14)
- TNFSF15 (TNF superfamily member 15)

Further genes annotated to more specific terms (5):
- ATF3 (activating transcription factor 3)
- HTRA2 (HtrA serine peptidase 2)
- INHBA (inhibin subunit beta A)
- PPP2R1B (protein phosphatase 2 scaffold subunit Abeta)
- THBS1 (thrombospondin 1)

GO term: positive regulation of extrinsic apoptotic signaling pathway
Any process that activates or increases the frequency, rate or extent of extrinsic apoptotic signaling pathway.
Identifier: GO:2001238
Synonyms: positive regulation of extrinsic apoptotic signalling pathway
Parent terms: is a positive regulation of apoptotic signaling pathway; is a regulation of extrinsic apoptotic signaling pathway
Regulates: positively regulates extrinsic apoptotic signaling pathway
Child terms with annotated genes: positive regulation of extrinsic apoptotic signaling pathway via death domain receptors (3); positive regulation of extrinsic apoptotic signaling pathway in absence of ligand (3)
